Organism: Mus musculus
Source: Alliance of Genome Resources disease annotations
Evidence codes: IEA electronic annotation

Associated genes (2):
- Htra1 (HtrA serine peptidase 1): implicated via orthology, IEA based on HTRA1 (Hsa)
- Prph2 (peripherin 2): implicated via orthology, IEA based on PRPH2 (Hsa)

Further genes annotated to more specific terms (2):
Ctnna1, Mapkapk3

Disease: patterned macular dystrophy
A macular degeneration characterized by abnormal accumulation of lipofuscin in the retinal pigment epithelium in a distinct pattern, patterns include; reticular ('fishnet-like'), macroreticular ('spider-shaped'), and butterfly-shaped.
Identifier: DOID:0060863
Synonyms: butterfly dystrophy of retinal pigment epithelium; butterfly-shaped pigmentary macular dystrophy; butterfly-shaped pigment dystrophy of the fovea; patterned dystrophy of retinal pigment epithelium
Parent terms: is a dystrophies primarily involving the retinal pigment epithelium; is a macular degeneration
Child terms with annotated genes: patterned macular dystrophy 2 (1); patterned macular dystrophy 3 (1); patterned macular dystrophy 1 (1)
